intestine epithelium
Mus musculus, Alliance of Genome Resources curated wild-type expression

Identifier: EMAPA:32873
Parent terms: is a gut epithelium; part of intestine
Child terms with annotated genes: large intestine epithelium (78); small intestine epithelium (162)
Aspect: anatomical structure

Genes expressed here (279):
- Ptma: (TS22, RNA in situ) PMID:8866647; (TS26, RNA in situ) PMID:8866647; 2 more
- Tjp3: (TS28, immunohistochemistry) PMID:18172007
- Pcna: (TS28, immunohistochemistry) PMID:24356953
- Slc12a2: (TS24, RNA in situ) PMID:16814616
- Ptprh: (TS24, immunohistochemistry) PMID:19170756; (TS28, immunohistochemistry) PMID:19170756; 1 more
- Prkd1: (TS26, RNA in situ) PMID:16377259
- Frem1: (TS22, immunohistochemistry) PMID:17240369
- Galnt3: (TS24, RNA in situ) PMID:11159923
- Reg3b: (TS28, immunohistochemistry) PMID:21681751; (TS26, RNA in situ) PMID:21681751; 1 more
- Megf9: (TS24, immunohistochemistry) PMID:16981854
- Galnt2: (TS24, RNA in situ) PMID:11159923
- Mib1: (TS28, RNA in situ) PMID:15824097; (TS27, RNA in situ) PMID:15824097
- Hdac1: (TS21, immunohistochemistry) PMID:15060137; (TS23, RNA in situ) PMID:15060137; 2 more
- Myot: (TS21, RNA in situ) PMID:11335118; (TS18, RNA in situ) PMID:11335118
- Gpx4: (TS26, RNA in situ) PMID:16458079; (TS23, RNA in situ) PMID:16458079
- Ctf1: (TS23, immunohistochemistry) PMID:8625793
- Fn1: (TS21, immunohistochemistry) PMID:2461951
- Hopx: (TS21, RNA in situ) PMID:12297045
- Nfe2l2: (TS24, RNA in situ) PMID:8943040
- Dkc1: (TS22, RNA in situ) PMID:10903840
- Fgfr2: (TS24, RNA in situ) PMID:7655084
- Rela: (TS28, immunohistochemistry) PMID:11567019
- E2f3: (TS23, RNA in situ) PMID:9149906; (TS19, RNA in situ) PMID:9149906; 4 more
- Lsr: (TS28, immunohistochemistry) PMID:25753034
- Nod1: (TS23, RNA in situ) PMID:10329646
- Tead3: (TS23, RNA in situ) PMID:9671946
- Macrod2: (TS22, RNA in situ) PMID:17586838
- Sdc1: (TS22, immunohistochemistry) PMID:7867507
- Bcl10: (TS23, RNA in situ) PMID:10187770
- Atxn3: (TS24, immunohistochemistry) PMID:15233999
- Prkcz: (TS20, RNA in situ) PMID:16931174; (TS22, RNA in situ) PMID:16931174
- Ezh2: (TS23, immunohistochemistry) PMID:21630475
- Vil1: (TS28, western) PMID:2686960
- Prom1 (prominin 1): (TS20, immunohistochemistry) PMID:9356465
- Atp8b1: (TS25, RNA in situ) PMID:11015572; (TS28, RNA in situ) PMID:11015572
- Rps6: (TS22, immunohistochemistry) PMID:20925120; (TS23, immunohistochemistry) PMID:20925120; 1 more
- Naip1: (TS24, RNA in situ) PMID:11930148
- Myc: (TS26, RNA in situ) PMID:2031852
- Alox12b: (TS24, RNA in situ) PMID:9837935
- Zfp704: (TS19, knock-in reporter) PMID:17693064
- Pim1: (TS25, RNA in situ) PMID:10713710
- Gip (gastric inhibitory polypeptide): (TS22, immunohistochemistry) PMID:23027401
- Hnrnph1: (TS28, immunohistochemistry) PMID:11404082
- Gpx3: (TS26, RNA in situ) PMID:21948268; (TS21, RNA in situ) PMID:21948268; 10 more
- Adh7 (alcohol dehydrogenase 7 (class IV), mu or sigma polypeptide): (TS28, RNA in situ) PMID:16047160; (TS21, RNA in situ) PMID:16047160
- Fras1: (TS22, immunohistochemistry) PMID:17240369; (TS22, RNA in situ) PMID:17240369
- Shroom2 (shroom family member 2): (TS28, immunohistochemistry) PMID:17666436
- Tead1: (TS24, RNA in situ) PMID:8702974
- Rbm19: (TS26, RNA in situ) PMID:16027046; (TS21, RNA in situ) PMID:16027046; 2 more
- Tjp1: (TS28, immunohistochemistry) PMID:17666436; (TS28, immunohistochemistry) PMID:19170756
- Hoxd1: (TS20, RNA in situ) PMID:11731253
- Bsg: (TS21, RNA in situ) PMID:9639355; (TS23, RNA in situ) PMID:9639355
- Kif3b: (TS22, RNA in situ) PMID:11331403
- Klf5: (TS26, immunohistochemistry) PMID:23266329; (TS22, immunohistochemistry) PMID:23266329; 1 more
- Itgb5 (integrin beta 5): (TS26, RNA in situ) PMID:11936189
- Psca: (TS25, RNA in situ) PMID:11238029
- Ralb: (TS20, RNA in situ) PMID:11025226; (TS22, RNA in situ) PMID:11025226; 1 more
- Lgr4: (TS24, RNA in situ) PMID:24680895
- Lamc2: (TS25, immunohistochemistry) PMID:8081888
- Atp9a: (TS25, RNA in situ) PMID:11015572
- Selenop: (TS24, RNA in situ) PMID:18956332; (TS23, RNA in situ) PMID:18956332; 4 more
- Edn1: (TS21, RNA in situ) PMID:8575440
- Fgf9: (TS22, RNA in situ) PMID:10474167; (TS22, RNA in situ) PMID:16123981
- Ptch1: (TS26, RT-PCR) PMID:17983586
- Ltbp1: (TS19, immunohistochemistry) PMID:9931372; (TS20, immunohistochemistry) PMID:9931372
- Zap70: (TS23, RNA in situ) PMID:7553892
- Pomc: (TS25, immunohistochemistry) PMID:29316344
- Sp4 (trans-acting transcription factor 4): (TS22, RNA in situ) PMID:8660867; (TS20, RNA in situ) PMID:8660867
- Kdr (kinase insert domain protein receptor): (TS23, RNA in situ) PMID:7647376; (TS22, RNA in situ) PMID:7647376
- Hes1: (TS28, immunohistochemistry) PMID:22185794
- Ceacam1: (TS28, immunohistochemistry) PMID:8896983; (TS23, immunohistochemistry) PMID:8896983
- Gba1: (TS22, RNA in situ) PMID:11749048; (TS24, RNA in situ) PMID:11749048; 1 more
- E2f2: (TS23, RNA in situ) PMID:9149906; (TS22, RNA in situ) PMID:9149906; 2 more
- Bmp7: (TS25, RNA in situ) PMID:7560881
- Sct: (TS24, RNA in situ) PMID:15661652; (TS22, RNA in situ) PMID:15661652
- Birc5: (TS23, RNA in situ) PMID:9990045; (TS22, immunohistochemistry) PMID:9990045
- Tpbg: (TS24, immunohistochemistry) PMID:15977177
- Rbfox1: (TS23, immunohistochemistry) PMID:11471052
- Foxp2: (TS20, immunohistochemistry) PMID:14516685
- Gaa: (TS28, RNA in situ) PMID:10233847
- Tgfbr2: (TS23, immunohistochemistry) PMID:9879710; (TS19, immunohistochemistry) PMID:9879710; 4 more
- Rab3c: (TS23, RNA in situ) PMID:11573517
- Pnpla6: (TS23, RNA in situ) PMID:10640712
- Ano1: (TS22, RNA in situ) PMID:18729231
- Hnf4a: (TS23, immunohistochemistry) PMID:23266329; (TS28, immunohistochemistry) PMID:18803630
- Mpzl2: (TS21, RNA in situ) PMID:9585423
- Galnt5 (polypeptide N-acetylgalactosaminyltransferase 5): (TS24, RNA in situ) PMID:11159923
- Ifitm1: (TS22, knock-in reporter) PMID:23115618
- Stk11: (TS22, immunohistochemistry) PMID:20925120; (TS21, immunohistochemistry) PMID:20925120; 1 more
- Foxp1: (TS24, immunohistochemistry) PMID:14516685; (TS24, RNA in situ) PMID:11358962; 1 more
- Map3k12: (TS25, RNA in situ) PMID:9010475; (TS23, RNA in situ) PMID:9010475
- Slc25a13: (TS21, RNA in situ) PMID:10610724
- Ssh3: (TS22, RNA in situ) PMID:14531860
- Clca1 (chloride channel accessory 1): (TS19, immunohistochemistry) PMID:35830795
- Cdh1: (TS28, immunohistochemistry) PMID:18172007; (TS28, immunohistochemistry) PMID:19170756; 4 more
- Ntn4: (TS22, RNA in situ) PMID:10940631
- Mycn: (TS21, RNA in situ) PMID:7655079; (TS24, RNA in situ) PMID:2031852; 2 more
- Bok: (TS23, RNA in situ) PMID:9535847
- Igf2bp1: (TS20, immunohistochemistry) PMID:9891060
- Fermt1: (TS24, immunohistochemistry) PMID:25591451; (TS23, RNA in situ) PMID:16876785; 1 more
- Foxa1: (TS26, immunohistochemistry) PMID:23266329; (TS22, immunohistochemistry) PMID:23266329
- Mdk: (TS21, RNA in situ) PMID:1689730; (TS22, immunohistochemistry) PMID:7867507
- Ptn (pleiotrophin): (TS22, immunohistochemistry) PMID:7867507
- Prkci: (TS24, RNA in situ) PMID:16931174
- Neurog3: (TS23, immunohistochemistry) PMID:21220053
- Lrp1: (TS23, RNA in situ) PMID:7514554
- Tcf7l2: (TS23, RNA in situ) PMID:9880534; (TS21, RNA in situ) PMID:9488439
- Pls3: (TS22, immunohistochemistry) PMID:7655078; (TS28, western) PMID:2686960; 1 more
- Nr1i2: (TS26, RNA in situ) PMID:9489701
- Stx3: (TS25, immunohistochemistry) PMID:9701566
- Galnt1 (polypeptide N-acetylgalactosaminyltransferase 1): (TS24, RNA in situ) PMID:11159923
- Ccnd1: (TS24, immunohistochemistry) PMID:23266329
- Fkbp10: (TS25, knock-in reporter) PMID:24777781
- Ano6: (TS22, RNA in situ) PMID:18729231
- E2f1: (TS23, RNA in situ) PMID:9149906; (TS19, RNA in situ) PMID:9149906; 4 more
- Sod1: (TS21, immunohistochemistry) PMID:18716442; (TS24, immunohistochemistry) PMID:18716442; 6 more
- Trpm5: (TS28, immunohistochemistry) PMID:22185794
- Ndrg2: (TS23, immunohistochemistry) PMID:16520977; (TS22, immunohistochemistry) PMID:16520977
- Myo1a: (TS26, RNA in situ) PMID:9933937
- Itgb4: (TS27, immunohistochemistry) PMID:8707838
- Ptgs1: (TS28, immunohistochemistry) PMID:22185794
- Pgk1: (TS23, RNA in situ) PMID:18228199
- Lgals4 (lectin, galactose binding, soluble 4): (TS28, RNA in situ) PMID:9446608
- Slc39a5: (TS25, immunohistochemistry) PMID:16682017; (TS23, immunohistochemistry) PMID:16682017
- Bhlha15: (TS26, immunohistochemistry) PMID:15003629
- Jade1: (TS23, knock-in reporter) PMID:14612400
- Tgfb3: (TS25, immunohistochemistry) PMID:1955457; (TS23, immunohistochemistry) PMID:1955457; 1 more
- Gata5: (TS26, RNA in situ) PMID:9119112
- Tia1: (TS24, RNA in situ) PMID:8759725; (TS22, RNA in situ) PMID:8759725; 1 more
- Zfp260: (TS25, immunohistochemistry) PMID:16166646
- Ihh: (TS26, RT-PCR) PMID:17983586; (TS22, RNA in situ) PMID:9858693
- Prdm1: (TS21, immunohistochemistry) PMID:12204275; (TS26, immunohistochemistry) PMID:12204275
- Axin2: (TS22, RNA in situ) PMID:11809808
- Nsdhl: (TS23, RNA in situ) PMID:19631568; (TS22, immunohistochemistry) PMID:19631568
- Stc1: (TS24, RNA in situ) PMID:11897801
- Ano3: (TS22, RNA in situ) PMID:18729231
- Mep1a: (TS28, RNA in situ) PMID:11267665; (TS24, RNA in situ) PMID:11267665
- Pak1: (TS24, immunohistochemistry) PMID:12950086
- Gpa33: (TS24, immunohistochemistry) PMID:10960348
- Map7: (TS26, RNA in situ) PMID:9745708
- Wnt9b: (TS24, RNA in situ) PMID:12573259
- Clu: (TS24, RNA in situ) PMID:8354695; (TS22, RNA in situ) PMID:8354695; 1 more
- Galnt7: (TS24, RNA in situ) PMID:11159923
- Hmcn2: (TS22, RNA in situ) PMID:34504132
- Itgb1 (integrin beta 1 (fibronectin receptor beta)): (TS24, RNA in situ) PMID:7521231
- Krt8: (TS24, immunohistochemistry) PMID:12950086; (TS21, immunohistochemistry) PMID:2461951; 1 more
- Galnt4 (polypeptide N-acetylgalactosaminyltransferase 4): (TS24, RNA in situ) PMID:11159923
- Lmna: (TS28, immunohistochemistry) PMID:2680424
- Phpt1: (TS28, immunohistochemistry) PMID:19396692; (TS22, immunohistochemistry) PMID:19396692
- Bcl2: (TS22, immunohistochemistry) PMID:8030757; (TS24, immunohistochemistry) PMID:8030757; 1 more
- Ctnnb1: (TS26, immunohistochemistry) PMID:23266329; (TS24, immunohistochemistry) PMID:11834740
- Mki67: (TS26, immunohistochemistry) PMID:14517255; (TS26, immunohistochemistry) PMID:23266329; 2 more
- Ros1 (Ros1 proto-oncogene, receptor tyrosine kinase): (TS25, RNA in situ) PMID:1638975
- Pim3: (TS25, RNA in situ) PMID:10713710
- Pdgfa: (TS22, knock-in reporter) PMID:25166724
- Pitx1 (paired-like homeodomain transcription factor 1): (TS23, RNA in situ) PMID:9226452
- Gfi1b: (TS28, knock-in reporter) PMID:22185794; (TS28, immunohistochemistry) PMID:22185794; 1 more
- Dcc: (TS21, RNA in situ) PMID:12798294
- Tgfb2: (TS22, immunohistochemistry) PMID:1955457; (TS23, immunohistochemistry) PMID:1955457; 1 more
- Stxbp2: (TS25, immunohistochemistry) PMID:9701566; (TS25, RNA in situ) PMID:8774707
- Sgpl1 (sphingosine phosphate lyase 1): (TS26, immunohistochemistry) PMID:23041657; (TS23, immunohistochemistry) PMID:23041657; 1 more
- Mst1r: (TS25, RNA in situ) PMID:8545120
- Pof1b: (TS24, RNA in situ) PMID:17123869
- Map2k7: (TS22, RNA in situ) PMID:9405446; (TS24, RNA in situ) PMID:9405446; 1 more
- Sod3: (TS22, RNA in situ) PMID:21156216; (TS24, RNA in situ) PMID:21156216; 4 more
- Tdg: (TS22, RNA in situ) PMID:9794235; (TS26, RNA in situ) PMID:9794235
- Ptprk: (TS22, RNA in situ) PMID:9510027; (TS26, RNA in situ) PMID:9510027
- Gcg: (TS22, immunohistochemistry) PMID:23027401; (TS24, immunohistochemistry) PMID:23027401
- Tagln2: (TS26, RNA in situ) PMID:12049783; (TS22, RNA in situ) PMID:12049783; 1 more
- Met: (TS23, RNA in situ) PMID:28758209; (TS23, RNA in situ) PMID:8408200; 1 more
- Pth1r (parathyroid hormone 1 receptor): (TS20, RNA in situ) PMID:7524627; (TS21, RNA in situ) PMID:7524627
- Uri1: (TS23, immunohistochemistry) PMID:9878255
- Isx: (TS28, RNA in situ) PMID:16971476
- Mib2 (mindbomb E3 ubiquitin protein ligase 2): (TS27, RNA in situ) PMID:15824097; (TS28, RNA in situ) PMID:15824097
- Sulf1: (TS28, RNA in situ) PMID:17593974
- Nr2e3: (TS23, RNA in situ) PMID:16971476
- Shh: (TS22, RNA in situ) PMID:9858693
- E2f4: (TS21, RNA in situ) PMID:9149906; (TS26, RNA in situ) PMID:9149906; 2 more
- Ltbp3: (TS21, RNA in situ) PMID:7730318; (TS24, RNA in situ) PMID:7730318
- Pygo2: (TS26, immunohistochemistry) PMID:17458864
- Cdx2: (TS22, immunohistochemistry) PMID:23266329
- Aimp1: (TS22, RNA in situ) PMID:10878614
- Tango2: (TS21, RNA in situ) PMID:8268909
- Cdx1: (TS23, immunohistochemistry) PMID:11040183; (TS22, RNA in situ) PMID:2905686; 2 more
- Itga2: (TS27, immunohistochemistry) PMID:7521231; (TS27, RNA in situ) PMID:7521231; 2 more
- Dll4: (TS23, knock-in reporter) PMID:15923152
- Hdac2: (TS25, immunohistochemistry) PMID:15060137; (TS21, immunohistochemistry) PMID:15060137; 2 more
- Mttp: (TS20, RNA in situ) PMID:10744773
- Pcdh15: (TS22, RNA in situ) PMID:11429292
- E2f5: (TS23, RNA in situ) PMID:9149906; (TS22, RNA in situ) PMID:9149906
- Gpx2: (TS22, RNA in situ) PMID:21323725; (TS24, RNA in situ) PMID:21323725; 4 more
- Pam16: (TS22, immunohistochemistry) PMID:12704206
- Taf10: (TS20, RNA in situ) PMID:12773572
- Acvr2b: (TS21, RNA in situ) PMID:7748787
- Tfdp1: (TS23, RNA in situ) PMID:9149906; (TS19, RNA in situ) PMID:9149906; 7 more
- Shc4: (TS25, immunohistochemistry) PMID:21117147
- Gadd45gip1: (TS26, RNA in situ) PMID:19801644
- Tgfb1: (TS25, immunohistochemistry) PMID:1955457; (TS20, immunohistochemistry) PMID:9724050; 7 more
- Reg3g: (TS28, RNA in situ) PMID:21681751; (TS28, immunohistochemistry) PMID:21681751
- Phf6: (TS20, immunohistochemistry) PMID:17698420; (TS23, RNA in situ) PMID:17698420
- Fgfbp1: (TS25, RNA in situ) PMID:9178765; (TS21, RNA in situ) PMID:9178765; 3 more
- Fosl2: (TS24, immunohistochemistry) PMID:7700631
- Tgfbr1: (TS24, immunohistochemistry) PMID:9879710; (TS23, immunohistochemistry) PMID:9879710; 4 more
- Itln1: (TS23, immunohistochemistry) PMID:16936804
- Atp9b: (TS25, RNA in situ) PMID:11015572
- Adm: (TS20, immunohistochemistry) PMID:9724050; (TS24, immunohistochemistry) PMID:9724050; 3 more
- Coro7: (TS24, immunohistochemistry) PMID:15327992
- G2e3: (TS20, knock-in reporter) PMID:18511420
- Mcoln3 (mucolipin 3): (TS28, immunohistochemistry) PMID:25521295
- Nhs: (TS26, immunohistochemistry) PMID:19447104
- Trp53: (TS24, RNA in situ) PMID:1821855; (TS26, RNA in situ) PMID:1821855
- Gcnt2: (TS21, RNA in situ) PMID:24105809
- Chd7: (TS20, RNA in situ) PMID:16207732
- Atxn2: (TS23, immunohistochemistry) PMID:11471052
- Pim2: (TS25, RNA in situ) PMID:10713710
- Atoh1: (TS28, knock-in reporter) PMID:22185794; (TS28, immunohistochemistry) PMID:22185794
- Arg1: (TS23, RNA in situ) PMID:12049781; (TS25, RNA in situ) PMID:12049781
- Fgf2: (TS21, RNA in situ) PMID:9178765
- Csnk2a1: (TS20, immunohistochemistry) PMID:8184654; (TS23, RNA in situ) PMID:8184654; 2 more
- Nek6: (TS24, RNA in situ) PMID:11744387; (TS28, RNA in situ) PMID:11744387
- Krt18: (TS28, immunohistochemistry) PMID:22185794
- Hmgn2: (TS22, RNA in situ) PMID:9727833; (TS25, RNA in situ) PMID:9727833
- Isl1: (TS25, immunohistochemistry) PMID:21220053; (TS23, immunohistochemistry) PMID:21220053
- Sox9: (TS26, immunohistochemistry) PMID:23266329; (TS23, immunohistochemistry) PMID:23266329; 1 more
- Atp11a (ATPase, class VI, type 11A): (TS25, RNA in situ) PMID:11015572
- Idh3a: (TS22, RNA in situ) PMID:17626619
- Snip1 (Smad nuclear interacting protein 1): (TS28, immunohistochemistry) PMID:11567019
- Nr5a2: (TS25, RNA in situ) PMID:10559496; (TS22, RNA in situ) PMID:10559496; 1 more
- Tec: (TS26, RNA in situ) PMID:9419413
- Sinhcaf: (TS23, RNA in situ) PMID:30070635
- Plagl2: (TS26, RT-PCR) PMID:17983586
- Cldn15: (TS28, immunohistochemistry) PMID:19170756
- Rdh5: (TS18, RNA in situ) PMID:9539749
- Ctnnd1: (TS28, immunohistochemistry) PMID:19170756
- Rgma: (TS28, RNA in situ) PMID:16032658
- Ptpru: (TS22, RNA in situ) PMID:9510027; (TS20, RNA in situ) PMID:9510027; 1 more
- Itga6: (TS20, RNA in situ) PMID:8573717; (TS27, immunohistochemistry) PMID:8707838
- Adh1: (TS24, RNA in situ) PMID:8892527; (TS23, RNA in situ) PMID:16047160; 2 more
- Hmga1: (TS25, RNA in situ) PMID:8957086
- Gata6: (TS21, RNA in situ) PMID:8660897; (TS26, RNA in situ) PMID:8660897
- Ano9: (TS22, RNA in situ) PMID:18729231
- Krit1: (TS20, RNA in situ) PMID:12204286; (TS28, RNA in situ) PMID:12204286; 3 more
- Grn: (TS24, RNA in situ) PMID:12889069
- Dclk1: (TS28, immunohistochemistry) PMID:22185794
- Scpep1: (TS20, immunohistochemistry) PMID:16461364; (TS23, immunohistochemistry) PMID:16461364
- Acp5: (TS26, RNA in situ) PMID:10853965
- Fgfr3: (TS22, RNA in situ) PMID:16123981
- Cd2ap: (TS25, immunohistochemistry) PMID:18177421
- Galnt10: (TS24, RNA in situ) PMID:11159923
- Insm1: (TS28, immunohistochemistry) PMID:22185794
- Htra1: (TS26, immunohistochemistry) PMID:15557215; (TS27, immunohistochemistry) PMID:15557215
- Nt5c3 (5'-nucleotidase, cytosolic III): (TS27, RNA in situ) PMID:11180800; (TS24, immunohistochemistry) PMID:11180800
- Fjx1: (TS22, RNA in situ) PMID:16059920
- Musk: (TS22, RNA in situ) PMID:7624144
- Hmga2 (high mobility group AT-hook 2): (TS25, RNA in situ) PMID:9824208; (TS21, immunohistochemistry) PMID:30654938; 1 more
- Lcp1: (TS22, immunohistochemistry) PMID:7655078; (TS28, western) PMID:2686960; 2 more
- Aspm: (TS19, RNA in situ) PMID:12351193
- Ep300: (TS28, immunohistochemistry) PMID:11567019
- Dstn: (TS22, RNA in situ) PMID:11809832
- Cdkn1c: (TS24, immunohistochemistry) PMID:11218061
- Pls1: (TS22, immunohistochemistry) PMID:7655078; (TS20, immunohistochemistry) PMID:7655078; 3 more
- Id2: (TS22, RNA in situ) PMID:8922523
- Arf6: (TS23, RNA in situ) PMID:21069828; (TS21, RNA in situ) PMID:21069828
- Gata4: (TS22, RNA in situ) PMID:8455608; (TS26, RNA in situ) PMID:8660897; 3 more
- Dtx3l (deltex 3-like, E3 ubiquitin ligase): (TS28, RNA in situ) PMID:18069692
- Fosb: (TS25, immunohistochemistry) PMID:8668344
- Mep1b: (TS24, RNA in situ) PMID:11267665; (TS28, RNA in situ) PMID:11267665
- Tacc1: (TS24, immunohistochemistry) PMID:16496324
- Csnk2b: (TS19, immunohistochemistry) PMID:8184654; (TS24, immunohistochemistry) PMID:8184654; 2 more
- Sod2: (TS22, RNA in situ) PMID:21710439; (TS21, RNA in situ) PMID:21710439; 10 more
- Atp8a1: (TS25, RNA in situ) PMID:11015572; (TS28, RNA in situ) PMID:11015572
- Smad9 (SMAD family member 9): (TS22, knock-in reporter) PMID:16765933; (TS24, knock-in reporter) PMID:16765933
- Foxp4: (TS20, immunohistochemistry) PMID:14516685; (TS24, immunohistochemistry) PMID:14516685; 2 more
- Ppp1r14a (protein phosphatase 1, regulatory inhibitor subunit 14A): (TS25, immunohistochemistry) PMID:19437030
- Lgals6: (TS28, RNA in situ) PMID:9446608
- Esrra: (TS23, RNA in situ) PMID:9256346
- Bcor: (TS23, RNA in situ) PMID:17344103
- Rgmb: (TS28, RNA in situ) PMID:16032658
- Rala: (TS20, RNA in situ) PMID:11025226; (TS22, RNA in situ) PMID:11025226; 1 more

Further genes annotated to more specific terms (131):
Abcf1, Acvr1, Adamts15, Aldh1a1, Alox5, Apoa1, Apob, Appl2, Ar, Asah2, Atp1a1, Atp1b1, Bcam, Bco1, Bmp2, Bmpr1a, Bmpr2, Ca12, Cck, Ccn2, Ccn5, Cdh4, Cdkn1a, Chga, Col23a1,
Creb3l3, Csrp2, Ctnna1, Dlg1, Dll1, Dsc2, Dusp5, Epcam, Extl3, Ezr, Foxa2, Gdnf, Ghrl, Gja1, Gnat3, Gpx7, Grp, Grpr, Hes5, Hes6, Hes7, Hint1, Hltf, Hnf4g, Hoxd13,
Hr, Igf2r, Igsf8, Il7, Klf6, Kras, Krt19, Lama1, Lamb2, Lfng, Lgals7, Lgals9, Lgr5, Lims1, Liph, Lmo4, Lyz1, Lyz2, M6pr, Malrd1, Map3k7, Mfng, Mir200b, Mir205hg, Mrtfa,
Mrtfb, Msi1, Muc2, Mxd1, Myh14, Myh9, Myo7a, Nedd1, Nherf1, Notch1, Notch2, Notch3, Ocln, Parp14, Parp9, Pde11a, Pde2a, Pdx1, Pla2g1b, Pou2f3, Psap, Pten, Ptpn18, Ptpn23, Qsox1,
Rbm8a2, Reg1, Retnlb, Rfng, Rras2, Saa1, Sbds, Scin, Sema4g, Slc10a2, Slc1a4, Slc4a10, Slc6a14, Smad3, Sp1, Spink1, Spire2, Spry2, Sst, Stau1, Stk16, Syt1, Tacstd2, Tfec, Tff3,
Tmprss15, Tmprss2, Tnmd, Trp63, Vbp1, Wnt4
